# PMC6562892 F2

Organism: Homo sapiens
Source: Enrichr library PFOCR Pathways 2023
Set type: genes read from a pathway figure of a published paper
Resource: https://pfocr.wikipathways.org/

Genes (15):
SCP2, UCP1, PLTP, CPT2, EHHADH, PPARA, SLC27A1, LPL, APOA1, ACADL, UBC, PCK1, CD36, SLC27A4, FABP3

Study: PMC6562892
